# Ductal CL0002079

Organism: Homo sapiens
Source: Enrichr library Azimuth Cell Types 2021
Set type: marker genes of a cell type
Resource: https://azimuth.hubmapconsortium.org/

Genes (10):
LCN2, MMP7, CFTR, ANXA4, IGFBP7, SERPING1, SPP1, KRT19, KRT7, SERPINA1
